muscle structure development
Danio rerio, Gene Ontology annotations

The progression of a muscle structure over time, from its formation to its mature state. Muscle structures are contractile cells, tissues or organs that are found in multicellular organisms.

Identifier: GO:0061061
Parent terms: is a animal gross anatomical part developmental process
Child terms with annotated genes: muscle organ development (125); somatic muscle development (5); muscle cell differentiation (186); myoblast differentiation (2)
Aspect: biological process
Evidence codes: IBA biological aspect of ancestor; IEA electronic annotation; IGI genetic interaction; IMP mutant phenotype

Genes annotated directly (12):
- fxr1 (FMR1 autosomal homolog 1): involved in, IEA
- pdlim3b (PDZ and LIM domain 3b): involved in, IBA
- col6a1 (collagen, type VI, alpha 1): acts upstream of or within, IMP PMID:24852368
- dpm3 (dolichyl-phosphate mannosyltransferase subunit 3, regulatory): acts upstream of or within, IMP PMID:27291147
- pdlim2 (PDZ and LIM domain 2 (mystique)): involved in, IBA
- pomk (protein O-mannose kinase): acts upstream of or within, IMP PMID:24925318
- klhl40a (kelch like family member 40a): acts upstream of or within, IGI with ZFIN:ZDB-MRPHLNO-130823-1, ZFIN:ZDB-MRPHLNO-130823-3 PMID:23746549; IMP PMID:23746549
- klhl40b (kelch like family member 40b): acts upstream of or within, IGI with ZFIN:ZDB-MRPHLNO-130823-1, ZFIN:ZDB-MRPHLNO-130823-3 PMID:23746549; IMP PMID:23746549
- spegb (striated muscle enriched protein kinase b): involved in, IEA
- homer1b (homer scaffold protein 1b): acts upstream of or within, IMP PMID:23936160
- spega (striated muscle enriched protein kinase a): involved in, IEA
- pdlim7 (PDZ and LIM domain 7): involved in, IBA

Further genes annotated to more specific terms (238):
ache, actn2b, adprhl1, adss1, akap12b, alpk2, alpk3b, ambra1a, ambra1b, apc, arhgef28a, artnb, axin1, b3galnt2, b4galt7, b4gat1, bag3, blzf1, capzb, cavin4a, cbfb, ccdc78, cdkn1a, cemip2, chrna1,
chst11, cmlc1, col15a1a, col6a2, col6a4a, crppa, cryabb, csrp3, ctcf, cyp26a1, desma, disp1, dmd, dnajb6b, dock1, dok7b, dpf3, drc4, dyrk3, dysf, emilin3a, emilin3b, fer1l6, fermt2, fgf8a,
fhl1a, fhod3a, fhod3b, flii, foxc1a, foxf2b, foxo1a, fut8a, g6pd, gdf6a, gfpt1, gja3, gjd6, gli1, gmppb, gne, golga2, grk3, hand2, hmcn1, hmgcra, hs3st1l1, icam3, ihhb, inpp5ka,
inpp5kb, isl1a, itga6a, itga7, jam3b, kif5ba, kif5bb, kirrel2, klf1, klf2a, klhl41a, klhl41b, lama2, lamb2, lamc1, large1, lbx1a, lbx1b, lbx2, ldb3a, lef1, lmod1a, lmod2a, lmod2b, lmod3,
lrrc39, mef2aa, mef2ca, mef2cb, megf10, meox1, mrtfab, msc, msgn1, mstnb, mtm1, mtmr12, mybpc1, mybpc2a, mybpc2b, mybpc3, mybpha, myf6, myh7, myh7ba, myl1, mylk3, mylk5, mylka, mylpfa,
mylpfb, mymk, mymx, myo18aa, myo18b, myo9ab, myocd, myod1, myofl, myom1a, myom1b, myom2a, myom3, myorg, myot, myoz1b, naca, neb, nexn, nfixa, ngly1, ninj1, nkd1, nkx2-5, noc3l,
nphs1, nr2f1a, nr2f2, nrap, nup210, obscna, ogg1, opa1, orai1b, pals1a, pax3b, pbx2, pdgfba, pdgfrb, pgd, pgm5, piezo2a, plecb, pomgnt2, popdc1, popdc2, postnb, ppargc1a, ppp2r2d, ppp2r3a,
prox1a, pxna, pygmb, qki2, qkia, qkib, rbfox1l, rbfox2, rbm24a, rbm24b, ripor2, ryr1a, ryr3, scube1, scube2, scube3, selenon, septin15, sgcd, shha, shhb, si:ch211-117c19.1, si:dkeyp-69b9.3, sil1, six1a,
six1b, six9, smad4a, smarcd3b, smo, smpx, smyd1a, smyd2a, smyd3, spast, spry4, srfa, srpk3, stac3, styxl2, synpo2la, synpo2lb, tango2, tardbpa, tars2, tbx1, tbx5a, tcap, tcf21, tcf3a,
tln1, tmem182a, tnni2a.4, tnnt3a, tnnt3b, tpm3, ttn.1, unc45b, vangl2, vcp, wasla, wnt5b, zgc:112052
